Organism: Homo sapiens
Source: Harmonizome dataset TargetScan Predicted Nonconserved microRNA Targets
Set type: microRNA
Association: target gene-microRNA associations predicted using nonconserved miRNA seed sequences
Measurement: association by computational motif search

Genes (207):
SLC6A15, SERINC3, DISC1, SCUBE2, HAVCR1, AGTR2, NAP1L3, ASNS, SMARCA5, HSPA9, ATMIN, TBC1D24, TRNT1, CR1, ZNF74, LUZP2, SQLE, APOL3, SLC22A1, FLRT3, RFPL1, APOL4, RFPL2, SYNCRIP, B3GAT1,
SLC22A5, FAM111A, GSG1, OSBPL6, VNN2, CHM, ARMC8, GLRA2, WDR27, ZNF441, TMEFF1, MSANTD3-TMEFF1, CATSPERZ, FYB2, TAF9B, CYB5D1, LRRTM4, CDC42BPA, OSBP2, ZNF562, CHRNA1, BCL2L13, CDKN2AIP, CD274, CDC20B,
SPINT2, ZNF470, TMX2, SASS6, ENDOV, TPD52L3, CASKIN2, OR2C3, SGPL1, GREB1, ZFP2, CLDN18, PRICKLE1, COL14A1, CIP2A, UBXN10, CYLD, KLHL15, NKAIN2, STX11, ZNF649, GNG4, SUMF2, MTNAP1, KRT77,
CSTF2T, GPT2, TFPI, KRTCAP3, LRRC1, AZI2, CABP5, PTCD2, COLGALT2, GOT1, CACNG3, PAK5, GIPC2, TMEM39B, CD3E, RALA, VAPA, DTWD1, TULP3, RIN3, COL9A2, APOL6, DNMBP, ZMYND11, RNLS,
IER3IP1, SMC4, STMP1, SYCP2, MAML1, DOK1, CYBRD1, TRNAU1AP, PIGX, TTLL2, SERPINA5, REDIC1, LAMC2, MUCL3, RAB6D, MOB3B, KLHL3, C1orf21, FPR3, WDCP, ATP13A3, TLL1, ARF3, SLF2, CXCL9,
CREBBP, RAB6C, TRAPPC10, RAP1B, LGR6, PDSS1, TMEM86A, LIMD1, TRIM14, ZNF514, CD33, UGT2A2, CRK, SLC17A6, C12orf56, TMX1, ATP8B1, ATP9A, UGT2A1, MFSD6, ERICH3, AEN, ZFP3, IP6K3, DLD,
DYNC1I1, GGA1, GORAB, ZNF680, EHMT1, TMPPE, SORBS1, IVNS1ABP, CXCL13, RAD1, DCLK1, GYPA, GAB1, POLR3K, ATOSB, HTR1F, PRIM2, CELSR1, PABPC3, VIL1, PDGFRA, GPR26, MLLT11, GBP2, SYNPR,
TIPRL, AGPS, GPRASP1, DYNAP, NRSN1, CACNG1, MTRNR2L3, EIF2AK3, C1QL3, AKAP1, FCRLB, NID1, DNMT3A, VPS41, KIF1B, BLCAP, KRTAP1-1, SUCLA2, TRIM71, KRT6A, C2orf69, QDPR, SOCS4, NF1, ATG12,
NUDCD1, GNRHR, ADAMTS6, TRPC1, ALDH1A3, PREPL, LIMS1

Gene set: hsa-miR-3117-3p
Link: http://www.targetscan.org/cgi-bin/targetscan/vert_70/targetscan.cgi?mirg=hsa-miR-3117-3p
